Organism: Arabidopsis thaliana
Source: miEAA, miRBase Seed family mature

microRNAs (1):
ath-miR828

microRNA set: CUUGCUU
